# TERGURIDE

Organism: Homo sapiens
Source: Probes & Drugs

Targets (21):
- ADRA1A (adrenoceptor alpha 1A): biochemical pActivity 8.45
- ADRA1B (adrenoceptor alpha 1B): biochemical pActivity 7.46
- ADRA1D (adrenoceptor alpha 1D): biochemical pActivity 8.41
- ADRA2A (adrenoceptor alpha 2A): biochemical pActivity 9.52
- ADRA2B (adrenoceptor alpha 2B): biochemical pActivity 9.35
- ADRA2C (adrenoceptor alpha 2C): biochemical pActivity 9.12
- ADRB1 (adrenoceptor beta 1): biochemical pActivity 6.18
- ADRB2 (adrenoceptor beta 2): biochemical pActivity 7.7
- DRD1 (dopamine receptor D1): biochemical pActivity 7.55
- DRD2 (dopamine receptor D2): biochemical pActivity 9.09
- DRD3 (dopamine receptor D3): biochemical pActivity 9.0
- DRD4 (dopamine receptor D4): biochemical pActivity 8.18
- DRD5 (dopamine receptor D5): biochemical pActivity 7.63
- HRH1 (histamine receptor H1): biochemical pActivity 6.47
- HTR1A (5-hydroxytryptamine receptor 1A): biochemical pActivity 8.46
- HTR1B (5-hydroxytryptamine receptor 1B): biochemical pActivity 6.59
- HTR1D (5-hydroxytryptamine receptor 1D): biochemical pActivity 7.79
- HTR2A (5-hydroxytryptamine receptor 2A): biochemical pActivity 8.32
- HTR2B (5-hydroxytryptamine receptor 2B): biochemical pActivity 8.15
- HTR2C (5-hydroxytryptamine receptor 2C): biochemical pActivity 7.32
- HTR7 (5-hydroxytryptamine receptor 7): biochemical pActivity 7.74
